SW403
Homo sapiens, Harmonizome dataset CCLE Cell Line Gene Mutation Profiles

Set type: cell line
Association: gene-cell line associations by mutation of gene in cell line
Measurement: gene mutation by hybrid capture sequencing

Genes (125):
- AURKC (aurora kinase C)
- MYH10 (myosin heavy chain 10)
- KRAS (KRas proto-oncogene, GTPase)
- TAF1L (TATA-box binding protein associated factor 1 like)
- STAT5B (signal transducer and activator of transcription 5B)
- TAF1 (TATA-box binding protein associated factor 1)
- NR1H2 (nuclear receptor subfamily 1 group H member 2)
- BRCA2 (BRCA2 DNA repair associated)
- PIK3R2 (phosphoinositide-3-kinase regulatory subunit 2)
- AKAP12 (A-kinase anchoring protein 12)
- EIF4E (eukaryotic translation initiation factor 4E)
- PIK3C2G (phosphatidylinositol-4-phosphate 3-kinase catalytic subunit type 2 gamma)
- RIMS2 (regulating synaptic membrane exocytosis 2)
- NIPBL (NIPBL cohesin loading factor)
- WNK4 (WNK lysine deficient protein kinase 4)
- CREB3L2 (cAMP responsive element binding protein 3 like 2)
- PIK3R4 (phosphoinositide-3-kinase regulatory subunit 4)
- GLI2 (GLI family zinc finger 2)
- SNX19 (sorting nexin 19)
- NUMA1 (nuclear mitotic apparatus protein 1)
- ELN (elastin)
- MSH5 (mutS homolog 5)
- DACH1 (dachshund family transcription factor 1)
- WNK2 (WNK lysine deficient protein kinase 2)
- NUP214 (nucleoporin 214)
- NPR1 (natriuretic peptide receptor 1)
- CUBN (cubilin)
- MIEN1 (migration and invasion enhancer 1)
- MYO3A (myosin IIIA)
- ZNF521 (zinc finger protein 521)
- RECQL4 (RecQ like helicase 4)
- CARD9 (caspase recruitment domain family member 9)
- TP63 (tumor protein p63)
- STK31 (serine/threonine kinase 31)
- CDK11B (cyclin dependent kinase 11B)
- AXIN2 (axin 2)
- FLI1 (Fli-1 proto-oncogene, ETS transcription factor)
- GLI3 (GLI family zinc finger 3)
- CSPG4 (chondroitin sulfate proteoglycan 4)
- MAML3 (mastermind like transcriptional coactivator 3)
- GRIA3 (glutamate ionotropic receptor AMPA type subunit 3)
- TP53 (tumor protein p53)
- RAD50 (RAD50 double strand break repair protein)
- CDK17 (cyclin dependent kinase 17)
- MAP3K1 (mitogen-activated protein kinase kinase kinase 1)
- PGR (progesterone receptor)
- MAST3 (microtubule associated serine/threonine kinase 3)
- EDN1 (endothelin 1)
- PKHD1 (PKHD1 ciliary IPT domain containing fibrocystin/polyductin)
- PAX3 (paired box 3)
- KLK7 (kallikrein related peptidase 7)
- AMZ2 (archaelysin family metallopeptidase 2)
- CSNK1A1L (casein kinase 1 alpha 1 like)
- TTN (titin)
- NFKBIA (NFKB inhibitor alpha)
- REM1 (RRAD and GEM like GTPase 1)
- RANBP17 (RAN binding protein 17)
- CBFA2T3 (CBFA2/RUNX1 partner transcriptional co-repressor 3)
- ADGRG4 (adhesion G protein-coupled receptor G4)
- CSMD3 (CUB and Sushi multiple domains 3)
- PEX5L (peroxisomal biogenesis factor 5 like)
- TRIM42 (tripartite motif containing 42)
- RIPK4 (receptor interacting serine/threonine kinase 4)
- BRCC3 (BRCA1/BRCA2-containing complex subunit 3)
- ALS2 (alsin Rho guanine nucleotide exchange factor ALS2)
- SACS (sacsin molecular chaperone)
- RPS6KA5 (ribosomal protein S6 kinase A5)
- ASPH (aspartate beta-hydroxylase)
- PIK3CA (phosphatidylinositol-4,5-bisphosphate 3-kinase catalytic subunit alpha)
- FLNB (filamin B)
- RGL3 (ral guanine nucleotide dissociation stimulator like 3)
- PDE4DIP (phosphodiesterase 4D interacting protein)
- NFIA (nuclear factor I A)
- TSHR (thyroid stimulating hormone receptor)
- AKAP9 (A-kinase anchoring protein 9)
- TSC2 (TSC complex subunit 2)
- FGFR3 (fibroblast growth factor receptor 3)
- CDK3 (cyclin dependent kinase 3)
- NUP210 (nucleoporin 210)
- FBN2 (fibrillin 2)
- HNF1A (HNF1 homeobox A)
- PKN2 (protein kinase N2)
- CREBBP (CREB binding lysine acetyltransferase)
- IGF1R (insulin like growth factor 1 receptor)
- PRKDC (protein kinase, DNA-activated, catalytic subunit)
- RAPGEF2 (Rap guanine nucleotide exchange factor 2)
- ILK (integrin linked kinase)
- CIT (citron rho-interacting serine/threonine kinase)
- NACA (nascent polypeptide associated complex subunit alpha)
- DDR2 (discoidin domain receptor tyrosine kinase 2)
- FLNA (filamin A)
- LATS1 (large tumor suppressor kinase 1)
- FANCD2 (FA complementation group D2)
- MOK (MOK protein kinase)
- CHIC2 (cysteine rich hydrophobic domain 2)
- NCOA3 (nuclear receptor coactivator 3)
- CSNK1D (casein kinase 1 delta)
- PTGS2 (prostaglandin-endoperoxide synthase 2)
- TCF3 (transcription factor 3)
- ETV1 (ETS variant transcription factor 1)
- LEMD1 (LEM domain containing 1)
- WDHD1 (WD repeat and HMG-box DNA binding protein 1)
- DYRK1A (dual specificity tyrosine phosphorylation regulated kinase 1A)
- CLTCL1 (clathrin heavy chain like 1)
- MASTL (microtubule associated serine/threonine kinase like)
- PMS1 (PMS1 homolog 1, mismatch repair system component)
- ACSL6 (acyl-CoA synthetase long chain family member 6)
- FN1 (fibronectin 1)
- ADAM28 (ADAM metallopeptidase domain 28)
- AAK1 (AP2 associated kinase 1)
- FGF1 (fibroblast growth factor 1)
- DST (dystonin)
- SCYL2 (SCY1 like pseudokinase 2)
- MUTYH (mutY DNA glycosylase)
- TMEM123 (transmembrane protein 123)
- MAP3K14 (mitogen-activated protein kinase kinase kinase 14)
- VEGFC (vascular endothelial growth factor C)
- TGFB2 (transforming growth factor beta 2)
- DNMT3B (DNA methyltransferase 3 beta)
- APC (APC regulator of Wnt signaling pathway)
- FLT4 (fms related receptor tyrosine kinase 4)
- ITGB1 (integrin subunit beta 1)
- KAT6B (lysine acetyltransferase 6B)
- ADAM17 (ADAM metallopeptidase domain 17)
- NCAM1 (neural cell adhesion molecule 1)
